Set: peripheral
Species: Homo sapiens
Database: Harmonizome dataset GeneRIF Biological Term Annotations
Set type: biological term
Association: gene-biological term associations from literature-supported statements describing functions of genes
Measurement: association by literature curation

Genes (1100):
CCS, GBP2, MTHFR, RBP4, CLU, PF4, CCR4, KPNB1, SLC6A2, MAP2K3, ZBTB16, NLRP2, NF1, SFTPD, PTPN13, RHOA, AIMP1, CBS, FLT1, FOXM1, GPR15, CCN5, HAVCR2, CYP27A1, UGT1A1,
TCF7L2, CFL1, RALA, NOTCH1, NPM1, CYP1A1, JAK3, F2RL2, CNR2, CD247, GSK3B, GNLY, SP1, TIMP1, IMPDH1, IL1B, CASP3, PTHLH, FN1, FADD, CEBPA, F13A1, DNAJB1, NPPB, SNX15,
ESR1, MCM3AP, NEIL1, BCL3, IL15RA, XRCC4, NDP, EDNRA, ARSA, BNIP3, FXN, MAP3K5, MLX, TERF1, PPIB, IL12B, HSPG2, TNFRSF1A, LDOC1, DYNC1H1, MMP9, CD177, CFLAR, ITGA2, TRPM4,
MIR192, FRMPD2, LILRB4, PAPPA, KLK3, PMCH, EDN1, DKC1, IL13, MSX1, TRB, RARRES2, NKX2-5, VLDLR, HNRNPA2B1, H3C4, KCNC4, TNFSF12, PALS1, NEDD8, KLK2, TRPM7, LEF1, PLAUR, IDE,
PINK1, DUSP1, ALPL, NGF, SOX10, PRPH, ADCYAP1, TGFBR2, LPA, EZR, MECP2, LCP2, MYRIP, MIR181A2, ANO10, TLR7, KRT20, BIRC7, NHERF1, ABCA1, ADAM17, MAP2K2, FHIT, ENO2, CCL2,
SLC23A2, PUF60, CCND1, PTX3, SERPINA5, IL21, BDNF, BMAL1, NCR3, PPBP, PRKAA2, NR1H3, MIR30D, CD3G, CHRNE, CCNH, LGALS3BP, S100A9, S100B, SOD1, FCGR3A, CYSLTR1, SRD5A2, NTRK2, TNFSF11,
GJA4, ACKR5, MYOCD, PRX, DMPK, CYP19A1, CD93, ITGA6, PRKN, PERP, LAMP2, BCL2L1, ADIPOQ, DNMT3AP1, VCAM1, MTOR, CCR8, ANXA1, TRAF1, POMC, TXN, RXRB, ANK3, SST, TRA,
ELP1, IGFBP2, HMGA2, NR4A3, NPBWR1, PMP22, FABP3, GALC, SERPINE1, APBA2, CD200R1, ZNF423, ABCB1, INS, PER1, APOBEC3G, CD160, SERPINF1, EIF4E, DNMT1, GLP1R, CXCR6, APOE, MAP2K1, SLC25A13,
YWHAG, GCH1, UQCC1, CX3CR1, TREM1, CD6, BCR, P2RY2, LITAF, RPS6KB1, FYN, MKI67, KL, MTM1, SIRT1, GADD45G, PTPRC, ITGA1, CXCL12, HIF1A, CXCR4, IFNL3, KDR, PLEC, LEP,
TRD, L1CAM, TRPV2, TLR10, NRAS, NR4A1, EMD, PCLAF, LGALS3, APP, TP63, BCAP31, HRAS, CXCL8, IGF1, TRPM8, NGFG, MPZ, CAV1, HAVCR1, MPO, PDLIM5, ADIPOR2, DOCK8, DDC,
MAST4, H2AX, CASP1, AR, MIR21, SHH, IL32, FASLG, F12, MIR106A, THBD, PRNP, TTR, PSMB9, EDNRB, MLXIP, CDH11, FGB, WNT8B, GDAP1, CPB2, IDH1, CAPN3, ERBB2, HGF,
GRN, MSH2, HAMP, GATA4, IL5, MTTP, SERPINA3, EBI3, ABCA7, ERCC2, DRD1, FCN1, BIK, HLA-DRB1, ITGB4, CD44, APOB, AKAP13, SRC, MAPK14, F2R, DRD3, THBS1, DEFA4, CKB,
KIT, TRPC5, TNFRSF11B, IFNA1, NAB2, NPBWR2, EZH2, BRCA2, CXCR1, BCL10, STAT3, KIR2DL3, PTH1R, USP9Y, QTMAN, P2RY4, H4C16, CTLA4, HSPA4, SERPIND1, CALR, FPR2, PYY, UCHL1, ETV6,
WT1, KIF21A, CSF2, PDGFRA, IL18, NFATC1, NLRP3, APOC1, SMARCB1, ANXA5, FABP7, GLI1, MYO10, XPO4, IL6R, MIR148A, HSPD1, CDKN2A, HDLC3, SERPINB3, CD46, KLF7, ANGPT2, SPAST, CXCR3,
CRH, DHH, NR1I2, IRAK1, NAMPT, ICOS, MME, F2, SCGB1A1, HSF1, PTPN6, MGMT, HSPA5, XRCC1, VKORC1, FMNL1, IL10RA, BCL6, KLK4, IL2RG, ABL1, ATP5PF, FABP5, FCGR3B, TNFAIP3,
KLRD1, CAPN10, PCSK9, IL6, MMP10, NUDT1, PDPN, TACR1, EGFR, BIRC5, HLA-C, F2RL1, LEPQTL1, APOH, PDGFRB, CD200, RELA, IFNG, NPL, TFR2, CXCL5, ADM2, AIF1, MYD88, KISS1R,
AQP1, CAMP, HNF1A, NOTCH3, C5AR1, ACTN4, S100A8, DNMT3B, MIR204, ACE, SNCAIP, CFH, STIP1, BACE1, GPLD1, ITLN1, TXNIP, IFNAR1, LCN2, INHBA, ALCAM, ALAD, IL10, FCRL3, MIR181A1,
SDC1, RPGRIP1, KLRG1, IL23A, CDK1, SYTL2, CD47, RETN, CXCR2, TPT1, SOX9, PDK3, JAK2, FMR1, SLC7A7, ATM, TRAF6, TLR2, CLP1, AGER, ITCH, GPR151, DROSHA, CD80, CNTNAP2,
NFE2L2, MIR132, CD86, TAC3, GAL, CD4, PROC, POU3F1, CD72, NOTCH2, TSC2, HNRNPLL, APEX1, ADRA2B, ESR2, TNFRSF13C, TIMD4, IL7, NEFL, DIAPH1, BRCA1, HNF1B, MIR221, UNG, GNAS,
TBX21, ZEB2, BAX, TYR, DHX32, KCNIP3, HLA-DQA1, ZC4H2, CCL18, NR3C1, CLPTM1L, CLDN6, GSTP1, LGALS1, ELN, THRB, TG, AGT, AKT1, ERCC1, NR1D1, SLC29A1, LIF, IL3, SELL,
SAA1, GUCY2C, CNR1, ANGPT1, CBLB, MAPT, HLA-G, PIWIL1, P2RY12, MMP1, IL7R, SLC6A4, CHD4, CD1D, ADORA2A, MIR16-1, PMEL, HNRNPA1, ECEL1, NF2, NOS2, MIR125A, AGO2, KLRC1, MYH14,
CD36, CASR, PNOC, POLG, PDCD1, PTN, CCL5, TFRC, TPSAB1, ARG1, PKD1L3, DYSF, TAP1, TNFSF13B, ARF6, SPTLC1, VGF, CCN1, MIR150, HP, MT-ATP8, P2RY11, CLEC4E, CSNK2B, TRG,
IL21R, APH1A, COL18A1, GNB3, FGFR3, MX1, FZD3, ABCG2, RUNX2, CAPN1, NDUFA2, CDKN2B, NECTIN2, P2RY6, MIR29A, TGFB1, SMG1, SLC2A4, CXCL2, KCNA2, SERPINB9, DEPP1, MMP3, SLC30A8, TSC1,
MAP3K3, ADM, KRT18, BIRC3, GCG, TNFSF10, YY1, CRKL, PRPS1, MAPK8, PTGS2, HDAC2, FAS, CCL4, RUMY1, MIR146A, CYP3A4, SCN11A, EXT2, FAAH, UHMK1, UCN, KMT2A, NFKB1, IL2RA,
REN, TTYH2, FGFR2, ALOX15, IL4R, ABCD1, SRD5A1, CD27, CHSY1, CXCL13, IGFBP3, ESM1, PRKCB, CD40LG, TH, IL17A, ERG, FOXP1, TNFSF9, CD59, CD274, HSPB8, HMGB1, FGFR1, HDLCQ2,
VEGFC, FLT4, HBA1, CD9, KCNQ1, CAPN2, PITX3, CCR6, CXCL11, HFE, IL22, LY6E, TYMS, PLTP, NSDHL, RIPK1, GPX1, LILRB3, PIKFYVE, IL1RN, MTRFR, ITGB2, PIK3CA, F7, RLN2,
GLO1, TSFM, GDNF, SLC39A1, VTCN1, DDX5, IRF5, NCR2, FBN2, BDKRB2, SLAMF1, KCNQ2, MASP2, CDA, EGR2, SHC1, FOXO1, CXCL9, OLR1, NOS1, TNFSF15, IL2RB, KCNK5, TNFRSF8, SELE,
CCN3, GC, MAP1LC3A, NTF3, IMPDH2, MPIG6B, CSF1, SCARB1, PIWIL2, SSH1, NCR1, FURIN, LAIR1, CTNNB1, MTMR2, LEPR, FGF2, TLR5, FLT3, HDAC1, CRYAB, FCGR1A, SPP1, DDIT3, CD40,
PRKCQ, ABCC2, NT5E, PRF1, IL33, ICOSLG, WNT3A, GSTM1, IL4, DNMT3A, SLC6A3, MBP, CD14, TACR3, HDAC6, FGD4, DAPK2, NOD2, VIPR1, KIAA0319L, TLR8, CD300A, TLR6, MCHR1, NEWENTRY,
TNFRSF9, ATP6V1E1, CYLD, ITGA4, NOS3, BPIFA1, LRRK2, HTR3B, PDGFB, CD19, CTAG2, TCF7, PAEP, F5, HSD17B7, MYOT, IL1R1, MIR93, ITGB3, MIR155, STIM1, CD28, NES, MFN2, DPP4,
RGS1, HSPB1, GNRH2, TSLP, COMT, PTPN11, NRG1, LRP1, INF2, MUC16, MMP2, PER2, FCRL1, STK17B, AIRE, CAST, IER3IP1, SEMA4D, LILRB1, NR4A2, TNFRSF10D, RAG1, KLRK1, PAX6, GJB1,
BID, CDK6, PAX5, CCL20, GPI, KLRC2, IL27, VEGFA, MICA, GAB1, IL18R1, PRTN3, KRAS, MGP, SH3TC2, ASAP1, CEACAM1, APOBEC3B, BRAF, AFP, RRM1, ABCC1, LARS1, CETP, ABCG1,
SDC4, LIPC, GHRH, RB1, MYO5A, SCGN, F3, CTSL, FCGR2B, BRD2, IDH2, KDM5D, IL13RA2, ADA, BCL2, KIR2DL1, UCP2, DRD2, SBF2, MAPK1, CRP, HTR2A, NIPA1, GRM7, PNPLA3,
AGRP, SPG7, TEK, HOXA9, TFG, HTR1A, ITGB1, ADIPOR1, KRT17, GREM1, FGF23, ITGAL, CR1, ACSL5, GDF15, CD34, TNFRSF1B, ENTPD1, KLRB1, ALDH2, SELP, WNT1, FOXO3, MAGEE1, AHSG,
TNFSF13, PLA2G7, CDK4, HLA-DQB1, KISS1, TNFRSF13B, TRPV3, APOA1, CD55, SCGB2A2, NRTN, CALCA, PLAT, HLA-DRB5, VHL, VWF, KRT19, IL9, KRT9, IRF1, FABP4, MICB, CCN2, BTRC, PROM1,
TP53, DEAF1, FOXP3, KIF13A, CD69, CDH5, GGT1, ITGAM, ALOX5, PGLYRP1, SLC6A6, CX3CL1, CNN1, MIR7-1, CHAT, TRBV6-2, TRGV9, GUCA1A, ARHGEF10, TGFBR1, DPP10, SNTN, SLC16A2, SIVA1, SOD2,
GAP43, FGG, PCNA, NKRF, ACHE, TERT, C1QC, CLDN4, MOG, CYP2C8, CASP8, MIR17, IFNL1, MEF2A, THRA, TRDV2, IL9R, SNCA, APPL1, INPPL1, NME1, SOCS3, SP4, GPRC6A, CD3D,
STEAP4, TMPRSS2, HYCC1, ATP6V0E1, OXT, ITGAE, GH1, PDCD1LG2, MIR223, AVP, CD163, TIMELESS, IKZF2, HMOX1, PRKACA, PPARG, ACKR3, IGF2, PIK3CG, HLA-B, TRADD, IL11, KCNJ11, CENPE, MS4A1,
CCR7, CSF3, ADRB2, PTEN, ARL4D, RAB27A, NAT1, KARS1, LTB4R, SHBG, S1PR1, IL2, AGTR1, MIR1-1, STAR, C5, DEFB4A, IL12A, POU5F1, MT-ND2, CCR2, OPA1, SMAD7, IRF4, CDC42,
IDO1, MYC, PGRMC1, DCT, CST3, CHI3L1, NPY, JUN, EXT1, SH2D1A, P2RY1, RORC, IL16, TNIP1, LMNA, SYVN1, FCGR2A, CASP5, MAGEC1, NAB1, BRAP, DAPK1, XRCC3, FSHMD1A, TMEFF2,
TP73, PSEN1, KRT13, TGFB2, MMP14, PTGS1, NCMAP, PHEX, OSBPL10, AP1AR, CEP72, BMP2, IL23R, TNF, CDH1, UTS2, ASIC3, IGF1R, EIF2AK2, AHR, EED, S100P, DBH, SUZ12, LGALS8,
RAG2, TRPV4, CYP2C9, IL15, KRT7, ICAM1, ITGB7, KCNA3, NHLH1, GFRA1, PON3, APC, KITLG, EPOR, IFNB1, NCAM1, CYP2A, IRS1, CLOCK, CYP1A2, APH1B, FIS1, CCL7, SDC2, NLRP1,
GATA3, BCHE, CD3E, NOX1, CD244, CFTR, HARS1, SYK, TPO, TLR9, TSPO, ST6GAL1, TRPV1, DEFT1P, CYBA, ENPP1, TF, HLA-A, FCER1A, CACNA2D1, AP1S2, FLOT1, MAPK3, CCL21, CBX3,
ITK, MMP13, IL17D, TARDBP, CCR5, SCN10A, MLH1, RNASE2, BCL2L11, TFPI, EPO, TLR4, PRKCZ, THPO, CRB1, MIF, BSG, PARP1, NAIP, PRL, CXCL10, TNFRSF4, NDUFS1, GHRL, TIMP2
